Relations of Homo sapiens CPT1C in curated interaction databases, through Pathway Commons

CPT1C interacts with PPM1F (BioGRID) [PMID 33961781]; TRIM67 (BioGRID) [PMID 36215168].